Organism: Xenopus tropicalis
Source: Gene Ontology annotations
Aspect: biological process
Evidence codes: IBA biological aspect of ancestor; IEA electronic annotation; ISS sequence or structural similarity

Genes annotated directly (5):
- ezh2 (enhancer of zeste 2 polycomb repressive complex 2 subunit): acts upstream of or within, ISS
- phf19 (PHD finger protein 19): acts upstream of or within, IEA
- tasor (transcription activation suppressor): acts upstream of or within, IEA | involved in, IBA
- tasor2 (transcription activation suppressor family member 2): acts upstream of or within, IEA
- trim37 (tripartite motif containing 37): acts upstream of or within, IEA

Genes annotated directly: involved in, IBA (7):
LOC116406437, mtf2, phf1, pphln1, ppm1d, psmd5, smyd5

Further genes annotated to more specific terms (73):
LOC100485548, rrp8, lmnb2, tdrd5, h2ac13, ankfy1, bend3, LOC100496244, macroh2a2, setdb1, LOC101733262, spty2d1, mbd2, mbd3, cbx3, h2ac17, lmna, ezh1, smarca2, LOC100487632, h2ax, LOC100488074, bahd1, sirt2, atrx,
hdac2, dot1l, sirt1, bap1, rsf1, h2az1, LOC100486672, piwil2, LOC116407737, suv39h2, trip12, hells, LOC100485854, arb2a, cbx1, h2ax.2, smarca4, LOC101734900, macroh2a1, mphosph8, LOC100496089, uhrf2, eed, lmnb1, lmnb3,
LOC116411533, smarcad1, hdac1, dnmt1, h2ac12, TGas081o10.1, znfx1.2, hdac8, hat1, uhrf1, nrde2, fam172b, h2ac7, znfx1, TGas113e22.1, h2ac16, LOC100492975, LOC100488903, pole3, LOC100491383, LOC101731006, h2ac21, h3c13

GO term: negative regulation of gene expression, epigenetic
An epigenetic process that silences gene expression at specific genomic regions through chromatin remodeling either by modifying higher order chromatin fiber structure, nucleosomal histones, or the cytosine DNA methylation.
Identifier: GO:0045814
Synonyms: down regulation of gene expression, epigenetic; down-regulation of gene expression, epigenetic; downregulation of gene expression, epigenetic
Parent terms: is a negative regulation of gene expression; is a epigenetic regulation of gene expression
Child terms with annotated genes: heterochromatin formation (71); negative regulation of gene expression via chromosomal CpG island methylation (4)
